Organism: Homo sapiens
Source: Enrichr library Orphanet Augmented 2021
Set type: genes associated with a disease
Resource: http://www.orphadata.org/

Genes (102):
- ABL1 (ABL proto-oncogene 1, non-receptor tyrosine kinase)
- AC138969
- AC240274
- ACIN1 (apoptotic chromatin condensation inducer 1)
- ACTN4 (actinin alpha 4)
- AGAP9 (ArfGAP with GTPase domain, ankyrin repeat and PH domain 9)
- AGRN (agrin)
- ANKRD52 (ankyrin repeat domain 52)
- ASXL1 (ASXL transcriptional regulator 1)
- ATP2A1 (ATPase sarcoplasmic/endoplasmic reticulum Ca2+ transporting 1)
- ATP2A2 (ATPase sarcoplasmic/endoplasmic reticulum Ca2+ transporting 2)
- BCL9L (BCL9 like)
- BLTP2 (bridge-like lipid transfer protein family member 2)
- C22orf23 (chromosome 22 open reading frame 23)
- CAD (carbamoyl-phosphate synthetase 2, aspartate transcarbamylase, and dihydroorotase)
- CDAN1 (codanin 1)
- CEP164 (centrosomal protein 164)
- CHD8 (chromodomain helicase DNA binding protein 8)
- CLUH (CLUH binding protein of NUMT mRNA)
- CNOT12 (CCR4-NOT transcription complex subunit 12)
- COL7A1 (collagen type VII alpha 1 chain)
- CRAMP1 (cramped chromatin regulator 1)
- CUL7 (cullin 7)
- DDX42 (DEAD-box helicase 42)
- DGCR8 (DGCR8 microprocessor complex subunit)
- DIDO1 (death inducer-obliterator 1)
- DNMBP (dynamin binding protein)
- DYNC1H1 (dynein cytoplasmic 1 heavy chain 1)
- ECPAS (Ecm29 proteasome adaptor and scaffold)
- EIF3A (eukaryotic translation initiation factor 3 subunit A)
- EIF4G1 (eukaryotic translation initiation factor 4 gamma 1)
- EP400 (E1A binding protein p400)
- FLNB (filamin B)
- GBF1 (golgi brefeldin A resistant guanine nucleotide exchange factor 1)
- GCN1 (GCN1 activator of EIF2AK4)
- GOLGA3 (golgin A3)
- GTF3C1 (general transcription factor IIIC subunit 1)
- HDLBP (high density lipoprotein binding protein)
- HERC2 (HECT and RLD domain containing E3 ubiquitin protein ligase 2)
- HSPG2 (heparan sulfate proteoglycan 2)
- HUWE1 (HECT, UBA and WWE domain containing E3 ubiquitin protein ligase 1)
- INO80 (INO80 complex ATPase subunit)
- INPPL1 (inositol polyphosphate phosphatase like 1)
- ITPR3 (inositol 1,4,5-trisphosphate receptor type 3)
- KIF1C (kinesin family member 1C)
- KMT2D (lysine methyltransferase 2D)
- KTN1 (kinectin 1)
- LARP1 (La ribonucleoprotein 1, translational regulator)
- LRP5 (LDL receptor related protein 5)
- MAP4 (microtubule associated protein 4)
- MAST2 (microtubule associated serine/threonine kinase 2)
- MCM3AP (minichromosome maintenance complex component 3 associated protein)
- MDN1 (midasin AAA ATPase 1)
- MPRIP (myosin phosphatase Rho interacting protein)
- MTOR (mechanistic target of rapamycin kinase)
- MYBBP1A (MYB binding protein 1a)
- MYH3 (myosin heavy chain 3)
- MYH9 (myosin heavy chain 9)
- MYO19 (myosin XIX)
- MYO1C (myosin IC)
- NEURL4 (neuralized E3 ubiquitin protein ligase 4)
- NFE2L1 (NFE2 like bZIP transcription factor 1)
- NOP9 (NOP9 nucleolar protein)
- NPIPA1 (nuclear pore complex interacting protein family member A1)
- NPLOC4 (NPL4 homolog, ubiquitin recognition factor)
- NUMA1 (nuclear mitotic apparatus protein 1)
- PDCD11 (programmed cell death 11)
- PHRF1 (PHD and ring finger domains 1)
- PIEZO1 (piezo type mechanosensitive ion channel component 1 (Er blood group))
- PKD1 (polycystin 1, transient receptor potential channel interacting)
- PKD1P6 (polycystin 1, transient receptor potential channel interacting pseudogene 6)
- PLCB3 (phospholipase C beta 3)
- PLEC (plectin)
- PLXNA1 (plexin A1)
- POFUT1 (protein O-fucosyltransferase 1)
- POLR1A (RNA polymerase I subunit A)
- PRPF8 (pre-mRNA processing factor 8)
- RRBP1 (ribosome binding protein 1)
- SCRIB (scribble planar cell polarity protein)
- SEC16A (SEC16 homolog A, endoplasmic reticulum export factor)
- SIPA1L3 (signal induced proliferation associated 1 like 3)
- SLC12A4 (solute carrier family 12 member 4)
- SLFNL1 (schlafen like 1)
- SMG6 (SMG6 nonsense mediated mRNA decay factor)
- SMURF1 (SMAD specific E3 ubiquitin protein ligase 1)
- SNRNP200 (small nuclear ribonucleoprotein U5 subunit 200)
- SRRM2 (serine/arginine repetitive matrix 2)
- SUN1 (Sad1 and UNC84 domain containing 1)
- SUPT6H (SPT6 homolog, histone chaperone and transcription elongation factor)
- SYMPK (symplekin scaffold protein)
- TBC1D3B (TBC1 domain family member 3B)
- TPM2 (tropomyosin 2)
- TRAM2 (translocation associated membrane protein 2)
- TRIO (trio Rho guanine nucleotide exchange factor)
- TRRAP (transformation/transcription domain associated protein)
- UBR4 (ubiquitin protein ligase E3 component n-recognin 4)
- UGGT1 (UDP-glucose glycoprotein glucosyltransferase 1)
- URB1 (URB1 ribosome biogenesis factor)
- USP40 (ubiquitin specific peptidase 40)
- WDR27 (WD repeat domain 27)
- ZBTB40 (zinc finger and BTB domain containing 40)
- ZC3H7B (zinc finger CCCH-type containing 7B)

Gene list: Spondylocarpotarsal synostosis ORPHA:3275
